Disease: tuberculoid leprosy
Species: Homo sapiens
Database: Rat Genome Database disease ontology annotations
Description: A leprosy that results in one erythematous large plaque with well-defined borders that are elevated and that slope down into an atrophic center.
Identifier: DOID:1025
Synonyms: macular leprosies; Macular Leprosy; Neural Leprosies; Neural Leprosy; smooth leprosy; tuberculoid leprosies
Parent terms: is a Paucibacillary Leprosy
Evidence codes: IAGP association of genotype and phenotype; IEA electronic annotation; IEP expression pattern

Genes annotated directly (3):
- IL17A (interleukin 17A): IEP PMID:28875310
- TAP2 (transporter 2, ATP binding cassette subfamily B member): susceptibility, IAGP PMID:9062973
- VDR (vitamin D receptor): IEA from GAD PMID:15118671
